Organism: Mus musculus
Source: Enrichr library MGI Mammalian Phenotype Level 4 2024
Set type: genes associated with a phenotype
Resource: http://www.informatics.jax.org/

Genes (26):
Rbbp4 Rpain Cul3 Atad3a Zpr1 Med20 Zfp830 Il11ra1 Ptpn11 Exosc2 Nbn Gmnn Cdh1 Dut Taf5 Ndufa13 Klf5 Zc3h4 Mcrs1 Polr1d Cdx2 Kansl3 Trim28 Pikfyve Cripto
Cenpa

Gene set: Abnormal Trophectoderm Morphology MP:0005028
